# catalysis

Organism: Homo sapiens
Source: Harmonizome dataset GeneRIF Biological Term Annotations
Set type: biological term
Association: gene-biological term associations from literature-supported statements describing functions of genes
Measurement: association by literature curation

Genes (161):
PARP1, PIN1, FANCI, MMP2, UGT1A9, PTGS2, ITK, UBC, CA2, PCK1, ACE2, CPT1B, NME2, ASRGL1, RAP1GAP, PARP10, TAB1, ABCB1, PDE4D, POLK, ATAT1, IDH3A, SUOX, CA1, MAPK9,
G6PC1, BHMT, PARN, UBE2S, SSB, ACY1, GPI, PPP6C, SOAT1, FPGT, PTGDS, ACOT13, PLA2G4A, PIK3CA, GFER, PNP, PAK2, ATG4B, GALK2, EEF1A1, DNMT3B, ADSS2, HAO1, LCTL, LRAT,
SLU7, UGT2B7, PPCS, UBE2T, GLUD2, IDH3B, F8, RAP1A, MPO, CDK2, CFD, TPP1, F11, METAP1, PPP2CA, GART, F9, POLG, PRDX1, QPCT, TPI1, CYP2C9, TREX2, POLL, GLUD1,
ATF2, VKORC1, FEN1, UNG, SOAT2, KLK5, CSK, MAPK14, ENO2, AKR1D1, CYP7B1, PTGS1, F2R, NUDT5, HMOX1, OGG1, BCHE, MAP2K6, CASP2, DPP4, LNPEP, TERC, PADI2, PTPN1, CHCHD4,
MAP3K5, ALPL, LYN, MAPK8, GFPT1, UCHL1, DNPEP, XYLB, POR, ALPP, ALOX12, IDO1, AS3MT, HYAL1, TDG, APEX1, GLRX2, UBE2N, CYP19A1, F13A1, F2RL3, ST6GAL1, BCAT2, ACAT1, AGO2,
POLB, RAB5A, BUB1B, ATP5IF1, CDC34, PPP2R1A, PLA2G2A, CYP17A1, ASL, PPIA, HGFAC, ESD, ACP5, GSS, ERP27, ARG1, RNASEH1, MMUT, SOD2, PGK1, ADH5, NAGS, GSTP1, CKM, ACHE,
TOP1, KHDC4, GPX4, NEDD4, PRMT6, TOP2A, F10, SAT1, CHI3L2, HIF1AN, USP8
